Organism: Homo sapiens
Source: Enrichr library Jensen COMPARTMENTS
Set type: proteins located in a subcellular compartment
Resource: http://compartments.jensenlab.org/

Genes (19):
- SLC18A3 (solute carrier family 18 member A3)
- CYP2C9 (cytochrome P450 family 2 subfamily C member 9)
- ADAM29 (ADAM metallopeptidase domain 29)
- TRPM4 (transient receptor potential cation channel subfamily M member 4)
- GPSM2 (G protein signaling modulator 2)
- GRIA2 (glutamate ionotropic receptor AMPA type subunit 2)
- SPAG17 (sperm associated antigen 17)
- CALB1 (calbindin 1)
- RAB8A (RAB8A, member RAS oncogene family)
- RAB5A (RAB5A, member RAS oncogene family)
- ASPRV1 (aspartic peptidase retroviral like 1)
- CYP1A1 (cytochrome P450 family 1 subfamily A member 1)
- PRF1 (perforin 1)
- EPHB2 (EPH receptor B2)
- CYP2E1 (cytochrome P450 family 2 subfamily E member 1)
- CYP3A4 (cytochrome P450 family 3 subfamily A member 4)
- FLRT2 (fibronectin leucine rich transmembrane protein 2)
- CDKN2C (cyclin dependent kinase inhibitor 2C)
- CYP1A2 (cytochrome P450 family 1 subfamily A member 2)

Set: Periciliary membrane compartment
